ETV4
Homo sapiens, miEAA, TransmiR Transcription factors precursor

microRNAs (4):
- hsa-mir-125a
- hsa-mir-200b
- hsa-mir-584
- hsa-mir-6762
